glycine-gated chloride ion channel activity
Canis lupus familiaris, Gene Ontology annotations

Enables the transmembrane transfer of a chloride ion by a channel that opens when glycine has been bound by the channel complex or one of its constituent parts.

Identifier: GO:0022852
Parent terms: is a chloride channel activity; is a transmitter-gated monoatomic ion channel activity; is a ligand-gated monoatomic anion channel activity
Aspect: molecular function
Evidence codes: IEA electronic annotation

Genes annotated directly (2):
- GLRA3 (glycine receptor alpha 3): enables, IEA
- GLRA2 (glycine receptor alpha 2): enables, IEA
